microRNA set: PTGDR
Species: Homo sapiens
Database: miEAA, miRTarBase mature

microRNAs (5):
- hsa-miR-495-5p
- hsa-miR-7856-5p
- hsa-miR-382-5p
- hsa-miR-4477b
- hsa-miR-541-5p
